microRNA set: mir-599
Organism: Homo sapiens
Source: miEAA, miRBase Family precursor

microRNAs (1):
- hsa-mir-599
